Acquired Immunodeficiency Syndrome
Homo sapiens, Harmonizome dataset DisGeNET Gene-Disease Associations

A Human immunodeficiency virus infectious disease that results_in reduction in the numbers of CD4-bearing helper T cells below 200 per µL of blood or 14% of all lymphocytes thereby rendering the subject highly vulnerable to life-threatening infections and cancers, has_material_basis_in Human immunodeficiency virus 1 or has_material_basis_in Human immunodeficiency virus 2, which are transmitted_by sexual contact, transmitted_by transfer of blood, semen, vaginal fluid, pre-ejaculate, or breast milk, transmitted_by congenital method, and transmitted_by contaminated needles. Opportunistic infections are common in people with AIDS. (Human Disease Ontology, DOID_635)

Link: https://www.disgenet.org/browser/0/1/0/C1836232
Set type: disease
Association: gene-disease associations curated from genetic association studies
Measurement: genetic association by data aggregation from genome-wide association and other genetic association studies

Genes (1):
- IL4R (interleukin 4 receptor)
